microRNA set: guanylyltransferase activity (GO:0070568)
Species: Homo sapiens
Database: miEAA, GO Annotations indirect mature

microRNAs (156):
hsa-miR-4518, hsa-miR-6511a-5p, hsa-miR-548x-3p, hsa-miR-4775, hsa-miR-92a-3p, hsa-miR-195-3p, hsa-miR-181d-5p, hsa-miR-8066, hsa-miR-367-3p, hsa-miR-6807-5p, hsa-miR-30d-5p, hsa-miR-4318, hsa-miR-625-5p, hsa-miR-299-3p, hsa-miR-570-3p, hsa-miR-590-3p, hsa-miR-106b-3p, hsa-miR-4735-5p, hsa-miR-1262, hsa-miR-215-5p, hsa-miR-302e, hsa-miR-769-3p, hsa-miR-10a-5p, hsa-miR-548j-3p, hsa-miR-6885-5p,
hsa-miR-520h, hsa-miR-5089-5p, hsa-miR-5006-3p, hsa-miR-1234-3p, hsa-miR-6504-3p, hsa-miR-6506-5p, hsa-miR-548ah-3p, hsa-miR-181a-5p, hsa-miR-1278, hsa-miR-1305, hsa-miR-6795-5p, hsa-miR-7109-5p, hsa-miR-383-3p, hsa-miR-384, hsa-miR-3163, hsa-miR-30c-5p, hsa-miR-6516-3p, hsa-miR-411-5p, hsa-miR-30e-5p, hsa-miR-302f, hsa-miR-6885-3p, hsa-miR-5589-5p, hsa-miR-3916, hsa-miR-380-3p, hsa-miR-4423-3p,
hsa-miR-328-5p, hsa-miR-34b-5p, hsa-miR-6074, hsa-miR-519d-3p, hsa-miR-7151-3p, hsa-miR-16-2-3p, hsa-miR-6748-5p, hsa-miR-17-5p, hsa-miR-96-5p, hsa-miR-520c-3p, hsa-miR-4639-5p, hsa-miR-337-3p, hsa-miR-6823-5p, hsa-miR-372-3p, hsa-miR-4701-3p, hsa-miR-92b-3p, hsa-miR-186-5p, hsa-miR-6759-5p, hsa-miR-519d-5p, hsa-miR-302d-3p, hsa-miR-363-3p, hsa-miR-4719, hsa-miR-93-5p, hsa-miR-137-3p, hsa-miR-4791,
hsa-miR-30a-5p, hsa-miR-6759-3p, hsa-miR-3685, hsa-miR-520a-3p, hsa-miR-548am-3p, hsa-miR-548aq-3p, hsa-miR-7107-5p, hsa-miR-6083, hsa-miR-578, hsa-miR-520d-3p, hsa-miR-25-3p, hsa-miR-196b-3p, hsa-miR-192-5p, hsa-miR-6872-3p, hsa-miR-6736-5p, hsa-miR-20b-5p, hsa-miR-619-5p, hsa-miR-142-3p, hsa-miR-302b-3p, hsa-miR-410-3p, hsa-miR-106a-5p, hsa-miR-6808-5p, hsa-miR-526b-3p, hsa-miR-548ae-3p, hsa-miR-4755-5p,
hsa-miR-302c-3p, hsa-miR-32-5p, hsa-miR-3200-5p, hsa-miR-4668-5p, hsa-miR-3907, hsa-miR-181c-5p, hsa-miR-6892-3p, hsa-miR-190a-3p, hsa-miR-4317, hsa-miR-101-3p, hsa-miR-20a-5p, hsa-miR-548aj-3p, hsa-miR-4476, hsa-miR-1266-5p, hsa-miR-4731-5p, hsa-miR-940, hsa-miR-4641, hsa-miR-582-5p, hsa-miR-2276-5p, hsa-miR-30b-5p, hsa-miR-5011-5p, hsa-miR-1277-5p, hsa-miR-6793-5p, hsa-miR-4438, hsa-miR-4682,
hsa-miR-510-5p, hsa-miR-625-3p, hsa-miR-181b-5p, hsa-miR-6887-5p, hsa-miR-520b-3p, hsa-miR-512-3p, hsa-miR-218-5p, hsa-miR-3924, hsa-miR-642a-5p, hsa-miR-202-5p, hsa-miR-423-3p, hsa-miR-449c-5p, hsa-miR-302a-3p, hsa-miR-129-5p, hsa-miR-3201, hsa-miR-2392, hsa-miR-3613-3p, hsa-miR-3134, hsa-miR-6792-5p, hsa-miR-4424, hsa-miR-1910-3p, hsa-miR-520e-3p, hsa-miR-629-5p, hsa-miR-373-3p, hsa-miR-6839-3p,
hsa-miR-106b-5p, hsa-miR-2682-5p, hsa-miR-6893-5p, hsa-miR-6876-5p, hsa-miR-520g-3p, hsa-miR-299-5p
